Compound: 2-AMINOANTHRAQUINONE
Species: Homo sapiens
Database: DSigDB
Evidence: PubChem bioassay activity

Targets (15):
- AHR (aryl hydrocarbon receptor): Potency 3.0638 uM; AhR Potency (uM) 3.18601 uM; Potency 4.767 uM; AhR Potency (uM) 4.85577 uM
- CASP3 (caspase 3)
- CYP3A4 (cytochrome P450 family 3 subfamily A member 4): Potency 2.5119 uM
- ESR1 (estrogen receptor 1): Potency 0.2681 uM; Potency 0.6859 uM
- MAPT (microtubule associated protein tau)
- NFE2L2 (NFE2 like bZIP transcription factor 2): Ratio Potency (uM) 3.24774 uM; Ratio Potency (uM) 4.32771 uM; Potency 10.5909 uM; Potency 48.5577 uM
- NR0B1 (nuclear receptor subfamily 0 group B member 1)
- NR1I2 (nuclear receptor subfamily 1 group I member 2): Potency 44.6684 uM
- NR5A1 (nuclear receptor subfamily 5 group A member 1)
- RAB9A (RAB9A, member RAS oncogene family): Potency 3.9811 uM
- SENP6 (SUMO specific peptidase 6)
- SENP7 (SUMO specific peptidase 7)
- SENP8 (SUMO peptidase family member, NEDD8 specific)
- SMARCA2 (SWI/SNF related BAF chromatin remodeling complex subunit ATPase 2)
- SMN2 (survival of motor neuron 2, centromeric): Potency 15.8489 uM
